Organism: Streptococcus pyogenes
Source: iModulonDB, dataset modulome
Method: independent component analysis of an RNA expression compendium
Expression variance explained: 0.21%

Member genes:
- SP5448_01010: transposase [Replication, recombination and repair]
- comGF (SP5448_00630): competence protein ComGF [Intracellular trafficking, secretion, and vesicular transport]
- atoE (SP5448_00760): short-chain fatty acid transporter [Lipid transport and metabolism]
- SP5448_01105: exfoliative toxin [Function unknown]
- SP5448_03540: replication protein [Function unknown]
- SP5448_03550: hypothetical protein [Function unknown]
- SP5448_03565: hypothetical protein [Function unknown]
- SP5448_03665: hypothetical protein [Function unknown]
- SP5448_03670: hypothetical protein [Function unknown]
- SP5448_03685: hypothetical protein [Function unknown]
- SP5448_03695: hypothetical protein [Function unknown]
- SP5448_03700: hypothetical protein [Function unknown]
- SP5448_03710: hypothetical protein [Function unknown]
- SP5448_03725: hypothetical protein [Function unknown]
- SP5448_03740: membrane protein [Function unknown]
- SP5448_04265: transposase [Function unknown]
- SP5448_06230: transposase [Replication, recombination and repair]
- SP5448_07270: hypothetical protein [Function unknown]
- SP5448_07280: Cro/Cl family transcriptional regulator [Transcription]
- SP5448_07375: dihydroxyacetone kinase [Function unknown]
- SP5448_07565: hypothetical protein [Function unknown]
- sigH_2 (SP5448_08220): competence protein ComX [Transcription]
- SP5448_08695: exfoliative toxin [Function unknown]

iModulon: Phage_2-1 iModulon
Regulator: Phage_2
Category: Uncharacterized
Overlap with the known regulon: precision 39%, recall 17%
